microRNA set: natural killer cell activation involved in immune response (GO:0002323)
Species: Mus musculus
Database: miEAA, GO Annotations indirect mature

microRNAs (2):
- mmu-miR-181b-5p
- mmu-miR-466l-3p
